Organism: Drosophila melanogaster
Source: Alliance of Genome Resources curated wild-type expression

Genes expressed here (3):
- Dh44 (Diuretic hormone 44): (embryonic stage 16, RNA in situ) PMID:23010511; (embryonic stage 17, RNA in situ) PMID:23010511
- mir-iab-4 (mir-iab-4 stem loop): (embryonic stage 14, RNA in situ) PMID:22393361
- Ubx (Ultrabithorax): (embryonic stage, immunohistochemistry) PMID:12223408

Structure: embryonic abdominal segment 4
Any abdominal segment 4 of the embryo.
Identifier: FBbt:00000176
Parent terms: is a abdominal segment 4; is a embryonic anterior abdominal segment
Child terms with annotated genes: embryonic abdominal 4 neuromere (1)
